Organism: Mus musculus
Source: Alliance of Genome Resources curated wild-type expression
Aspect: anatomical structure

Genes expressed here (202):
- Ace: (TS28, knock-in reporter) PMID:24194600
- Acsl5: (TS28, knock-in reporter) PMID:24194600
- Acta2: (TS27, immunohistochemistry) PMID:29181608
- Actg1: (TS28, knock-in reporter) PMID:24194600
- Acvr1: (TS28, knock-in reporter) PMID:24194600
- Adamts15: (TS28, knock-in reporter) PMID:24194600
- Adcy6 (adenylate cyclase 6): (TS28, knock-in reporter) PMID:24194600
- Adcyap1r1: (TS28, knock-in reporter) PMID:24194600
- Ankfy1: (TS28, knock-in reporter) PMID:24194600
- Antkmt: (TS28, knock-in reporter) PMID:24194600
- Ap4e1: (TS28, knock-in reporter) PMID:24194600
- Apln: (TS28, knock-in reporter) PMID:24194600
- Aplnr: (TS28, knock-in reporter) PMID:24194600
- Araf: (TS28, northern) PMID:1690378
- Arap1: (TS28, knock-in reporter) PMID:24194600
- Arg1: (TS27, RNA in situ) PMID:12049781
- Arhgef12: (TS28, knock-in reporter) PMID:24194600
- Arhgef15 (Rho guanine nucleotide exchange factor 15): (TS28, knock-in reporter) PMID:24194600
- Arih2: (TS28, knock-in reporter) PMID:24194600
- Ascl3: (TS28, knock-in reporter) PMID:18572159
- Atf6b: (TS28, knock-in reporter) PMID:24194600
- Atp13a2: (TS28, knock-in reporter) PMID:24194600
- Atp2b1: (TS28, knock-in reporter) PMID:24194600
- Atp6v0a4: (TS28, knock-in reporter) PMID:24194600
- Atrn: (TS28, knock-in reporter) PMID:24194600
- Bacc1: (TS28, knock-in reporter) PMID:24194600
- Baiap2: (TS28, knock-in reporter) PMID:24194600
- Bcs1l: (TS28, knock-in reporter) PMID:24194600
- Bmi1: (TS28, knock-in reporter) PMID:24194600
- Bpifa2: (TS28, immunohistochemistry) PMID:33305192
- C9orf72: (TS28, knock-in reporter) PMID:24194600
- Cacnb2: (TS28, knock-in reporter) PMID:24194600
- Casc3: (TS28, knock-in reporter) PMID:24194600
- Caskin2: (TS28, knock-in reporter) PMID:24194600
- Cbfb: (TS28, RNA in situ) PMID:25410786
- Cck: (TS28, knock-in reporter) PMID:24194600
- Ccl9: (TS28, knock-in reporter) PMID:24194600
- Cdk9: (TS28, knock-in reporter) PMID:24194600
- Cdkn1a: (TS28, knock-in reporter) PMID:24194600
- Cfap68: (TS28, knock-in reporter) PMID:24194600
- Cilk1: (TS28, knock-in reporter) PMID:24194600
- Clspn: (TS28, knock-in reporter) PMID:24194600
- Cox15 (cytochrome c oxidase assembly protein 15): (TS28, knock-in reporter) PMID:24194600
- Crbn: (TS28, knock-in reporter) PMID:24194600
- Cxcl12: (TS28, knock-in reporter) PMID:24194600
- Cyren: (TS28, knock-in reporter) PMID:24194600
- D1Pas1: (TS28, knock-in reporter) PMID:24194600
- Dbn1: (TS28, knock-in reporter) PMID:24194600
- Dctn2: (TS28, knock-in reporter) PMID:24194600
- Dcxr: (TS28, knock-in reporter) PMID:24194600
- Ddit3: (TS28, knock-in reporter) PMID:24194600
- Ddrgk1: (TS28, knock-in reporter) PMID:24194600
- Ddt (D-dopachrome tautomerase): (TS28, knock-in reporter) PMID:24194600
- Dlg5: (TS28, knock-in reporter) PMID:24194600
- Dnase1l2: (TS28, knock-in reporter) PMID:24194600
- Dpm3: (TS28, knock-in reporter) PMID:24194600
- Dram2: (TS28, knock-in reporter) PMID:24194600
- Edn2 (endothelin 2): (TS28, knock-in reporter) PMID:24194600
- Epn3: (TS28, knock-in reporter) PMID:24194600
- Erf: (TS28, knock-in reporter) PMID:24194600
- Eri3: (TS28, knock-in reporter) PMID:24194600
- Etv6: (TS23, RNA in situ) PMID:21267068
- Evi2b: (TS28, knock-in reporter) PMID:24194600
- Fam20a: (TS28, knock-in reporter) PMID:24194600
- Fam20c: (TS28, knock-in reporter) PMID:24194600
- Flcn: (TS28, knock-in reporter) PMID:19843504
- Fnta: (TS28, knock-in reporter) PMID:24194600
- Foxa1: (TS28, immunohistochemistry) PMID:15567715
- Fzd2: (TS28, knock-in reporter) PMID:24194600
- Fzd4: (TS28, knock-in reporter) PMID:24194600
- Fzd5: (TS28, knock-in reporter) PMID:24194600
- Gal: (TS28, knock-in reporter) PMID:24194600
- Gclc: (TS24, RNA in situ) PMID:11933164
- Gclm: (TS24, RNA in situ) PMID:11933164
- Gjc1: (TS28, knock-in reporter) PMID:24194600
- Gnpda2: (TS28, knock-in reporter) PMID:24194600
- Gpr20: (TS28, knock-in reporter) PMID:24194600
- Gprc5b: (TS28, knock-in reporter) PMID:24194600
- Gpx1: (TS28, knock-in reporter) PMID:24194600
- Hbb-bh2: (TS28, knock-in reporter) PMID:24194600
- Hbq1a: (TS28, knock-in reporter) PMID:24194600
- Herpud2: (TS28, knock-in reporter) PMID:24194600
- Higd2a: (TS28, knock-in reporter) PMID:24194600
- Ica1: (TS28, knock-in reporter) PMID:24194600
- Ifng: (TS28, knock-in reporter) PMID:24194600
- Ikzf3: (TS28, knock-in reporter) PMID:24194600
- Ikzf5: (TS28, knock-in reporter) PMID:24194600
- Il33: (TS28, knock-in reporter) PMID:24194600
- Il6ra (interleukin 6 receptor, alpha): (TS28, knock-in reporter) PMID:24194600
- Inf2 (inverted formin, FH2 and WH2 domain containing): (TS28, knock-in reporter) PMID:24194600
- Inpp5e (inositol polyphosphate-5-phosphatase E): (TS28, knock-in reporter) PMID:24194600
- Ippk: (TS28, knock-in reporter) PMID:24194600
- Kcna1: (TS28, knock-in reporter) PMID:24194600
- Kif2c: (TS28, knock-in reporter) PMID:24194600
- Klf9: (TS28, knock-in reporter) PMID:24194600
- Krt13: (TS23, immunohistochemistry) PMID:29181608; (TS27, immunohistochemistry) PMID:29181608
- Krt14: (TS28, knock-in reporter) PMID:24194600
- Krt18: (TS27, immunohistochemistry) PMID:29181608; (TS23, immunohistochemistry) PMID:29181608; 1 more
- Krt4: (TS23, immunohistochemistry) PMID:29181608; (TS28, immunohistochemistry) PMID:29181608; 2 more
- Krt5: (TS23, immunohistochemistry) PMID:29181608; (TS28, western) PMID:29181608; 1 more
- Krt7: (TS23, immunohistochemistry) PMID:29181608
- Krt8: (TS28, western) PMID:29181608; (TS23, immunohistochemistry) PMID:29181608
- Lama4: (TS28, knock-in reporter) PMID:24194600
- Lamtor1: (TS28, knock-in reporter) PMID:24194600
- Lpo: (TS28, immunohistochemistry) PMID:33305192
- Lrrc8a: (TS28, knock-in reporter) PMID:24194600
- Ly6e: (TS28, RT-PCR) PMID:28679758
- Map3k8: (TS28, RNA in situ) PMID:7738120
- Mat2a: (TS28, knock-in reporter) PMID:24194600
- Mbd6: (TS28, knock-in reporter) PMID:24194600
- Mettl28: (TS28, knock-in reporter) PMID:24194600
- Micos13 (mitochondrial contact site and cristae organizing system subunit 13): (TS28, knock-in reporter) PMID:24194600
- Mid1ip1: (TS28, knock-in reporter) PMID:24194600
- Mims2: (TS28, knock-in reporter) PMID:24194600
- Mir205: (TS26, knock-in reporter) PMID:24116130
- Mki67 (antigen identified by monoclonal antibody Ki 67): (TS27, immunohistochemistry) PMID:29181608; (TS23, immunohistochemistry) PMID:29181608
- Mpzl1: (TS28, knock-in reporter) PMID:24194600
- Mrpl47: (TS28, knock-in reporter) PMID:24194600
- Ncoa1: (TS28, knock-in reporter) PMID:24194600
- Ncoa5: (TS28, knock-in reporter) PMID:24194600
- Nfil3: (TS28, knock-in reporter) PMID:24194600
- Nhsl1: (TS28, knock-in reporter) PMID:24194600
- Nin: (TS28, knock-in reporter) PMID:24194600
- Nudt14: (TS28, knock-in reporter) PMID:24194600
- Nxn: (TS28, knock-in reporter) PMID:24194600
- P4hb: (TS28, knock-in reporter) PMID:24194600
- Padi2: (TS28, knock-in reporter) PMID:24194600
- Pcgf2 (polycomb group ring finger 2): (TS28, knock-in reporter) PMID:24194600
- Pde11a (phosphodiesterase 11A): (TS28, immunohistochemistry) PMID:33127481
- Phc3: (TS28, knock-in reporter) PMID:24194600
- Phpt1 (phosphohistidine phosphatase 1): (TS28, knock-in reporter) PMID:24194600
- Pip: (TS28, RT-PCR) PMID:12890565
- Plcb4: (TS28, knock-in reporter) PMID:24194600
- Plin4: (TS28, knock-in reporter) PMID:24194600
- Prkab1 (protein kinase, AMP-activated, beta 1 non-catalytic subunit): (TS28, knock-in reporter) PMID:24194600
- Prpf18: (TS28, knock-in reporter) PMID:24194600
- Prr15l: (TS28, knock-in reporter) PMID:24194600
- Psme1: (TS28, knock-in reporter) PMID:24194600
- Psmf1: (TS28, knock-in reporter) PMID:24194600
- Pum2: (TS28, knock-in reporter) PMID:24194600
- Pygo2: (TS28, knock-in reporter) PMID:24194600
- R3hdm1: (TS28, knock-in reporter) PMID:24194600
- Rabl6: (TS28, knock-in reporter) PMID:24194600
- Raf1: (TS28, northern) PMID:1690378
- Ranbp2: (TS28, knock-in reporter) PMID:24194600
- Rasd1: (TS28, knock-in reporter) PMID:24194600
- Retsat: (TS28, knock-in reporter) PMID:24194600
- Rln1: (TS28, knock-in reporter) PMID:24194600
- Rln3: (TS28, knock-in reporter) PMID:24194600
- Rmp64: (TS28, knock-in reporter) PMID:24194600
- Rnf10: (TS28, knock-in reporter) PMID:24194600
- Rp9: (TS28, knock-in reporter) PMID:24194600
- Rufy3: (TS28, knock-in reporter) PMID:24194600
- Sacm1l: (TS28, knock-in reporter) PMID:24194600
- Semg1: (TS28, knock-in reporter) PMID:24194600
- Septin5: (TS28, knock-in reporter) PMID:24194600
- Septin6: (TS28, knock-in reporter) PMID:24194600
- Sgpl1: (TS28, knock-in reporter) PMID:24194600
- Sik1 (salt inducible kinase 1): (TS28, knock-in reporter) PMID:24194600
- Six1: (TS26, knock-in reporter) PMID:12834866
- Slc25a25: (TS28, knock-in reporter) PMID:24194600
- Slc25a3: (TS28, knock-in reporter) PMID:24194600
- Slc2a2: (TS28, knock-in reporter) PMID:24194600
- Slc39a7: (TS28, knock-in reporter) PMID:24194600
- Slc41a1: (TS28, knock-in reporter) PMID:24194600
- Slitrk1: (TS28, knock-in reporter) PMID:24194600
- Smarcd2: (TS28, knock-in reporter) PMID:24194600
- Smim8: (TS28, knock-in reporter) PMID:24194600
- Snai2 (snail family zinc finger 2): (TS28, knock-in reporter) PMID:24194600
- Snph: (TS28, knock-in reporter) PMID:24194600
- Sostdc1: (TS28, knock-in reporter) PMID:24194600
- Ssbp2: (TS28, knock-in reporter) PMID:24194600
- Sst: (TS28, knock-in reporter) PMID:24194600
- Sugt1: (TS28, knock-in reporter) PMID:24194600
- Tgm3: (TS28, knock-in reporter) PMID:24194600
- Th: (TS26, immunohistochemistry) PMID:18570257
- Thbd: (TS28, knock-in reporter) PMID:24194600
- Thbs1: (TS28, knock-in reporter) PMID:24194600
- Tm4sf4 (transmembrane 4 superfamily member 4): (TS28, knock-in reporter) PMID:24194600
- Tmed10 (transmembrane p24 trafficking protein 10): (TS28, knock-in reporter) PMID:24194600
- Tmem106b: (TS28, knock-in reporter) PMID:24194600
- Tmem184a: (TS28, western) PMID:19097053; (TS28, RT-PCR) PMID:19097053; 1 more
- Tmem184b: (TS28, knock-in reporter) PMID:24194600
- Tmtc4 (transmembrane and tetratricopeptide repeat containing 4): (TS28, knock-in reporter) PMID:24194600
- Tmub2: (TS28, knock-in reporter) PMID:24194600
- Trpc5: (TS28, knock-in reporter) PMID:24194600
- Trpc6: (TS28, knock-in reporter) PMID:24194600
- Tst: (TS28, knock-in reporter) PMID:24194600
- Tyms: (TS28, knock-in reporter) PMID:24194600
- Ube2g1: (TS28, knock-in reporter) PMID:24194600
- Ube2j1: (TS28, knock-in reporter) PMID:24194600
- Ube3c: (TS28, knock-in reporter) PMID:24194600
- Ubxn2a: (TS28, knock-in reporter) PMID:24194600
- Unc13b: (TS28, knock-in reporter) PMID:24194600
- Uts2: (TS28, knock-in reporter) PMID:24194600
- Vps39 (VPS39 HOPS complex subunit): (TS28, knock-in reporter) PMID:24194600
- Vti1a (vesicle transport through interaction with t-SNAREs 1A): (TS28, knock-in reporter) PMID:24194600
- Wtip: (TS28, knock-in reporter) PMID:24194600
- Ypel3: (TS28, knock-in reporter) PMID:24194600
- Zbed4: (TS28, knock-in reporter) PMID:24194600
- Zhx3: (TS28, knock-in reporter) PMID:24194600
- Zzef1: (TS28, knock-in reporter) PMID:24194600

Further genes annotated to more specific terms (5):
- Itln1 (intelectin 1 (galactofuranose binding))
- Runx1 (runt related transcription factor 1)
- Krt19 (keratin 19)
- Bmp7 (bone morphogenetic protein 7)
- Slc1a4 (solute carrier family 1 (glutamate/neutral amino acid transporter), member 4)

Structure: parotid gland
Identifier: EMAPA:18537
Parent terms: is a major salivary gland; part of oral region
Child terms with annotated genes: parotid gland epithelium (8); parotid duct (10); parotid gland acinus (8)
